# GOBP_VIRAL_LATENCY

Organism: Mus musculus
Source: MSigDB 2026.2.Mm, GO biological process

viral latency

Members (5):
- Ark2n (arkadia (RNF111) N-terminal like PKA signaling regulator 2N)
- Banf1 (BAF nuclear assembly factor 1)
- Csnk2b (casein kinase 2, beta polypeptide)
- Hcfc1 (host cell factor C1)
- Jun (Jun proto-oncogene, AP-1 transcription factor subunit)

Exact source: GO:0019042
